Relations of Homo sapiens NR1D2 in curated interaction databases, through Pathway Commons

NR1D2 interacts with BHLHE40 (IntAct) [PMID 23555304]; CLOCK (BioGRID) [PMID 23555304]; CRY1 (BioGRID) [PMID 23555304]; CSNK1E (BioGRID) [PMID 23555304]; CSNK2A2 (IntAct/BioGRID) [PMID 23555304]; CUL1 (BIND/HPRD) [PMID 15604093]; CUL3 (BioGRID) [PMID 35563538]; CYSRT1 (IntAct/BioGRID) [PMID 32296183]; DELEC1 (BioGRID) [PMID 23555304]; DISC1 (IntAct) [PMID 31413325]; DMWD (IntAct) [PMID 32814053]; EFEMP2 (IntAct/BioGRID) [PMID 32296183]; EPHA4 (IntAct) [PMID 31413325]; FGFR3 (IntAct) [PMID 32814053]; GPR37 (IntAct) [PMID 32814053]; GRN (IntAct) [PMID 32814053]; GSN (IntAct) [PMID 32814053]; GTF2B (BioGRID) [PMID 9611234]; HDAC1 (BioGRID) [PMID 9611234, 17996965]; HOXA1 (IntAct/BioGRID) [PMID 32296183]; HSPB1 (IntAct) [PMID 32814053]; IFNA16 (IntAct) [PMID 33179750]; IL17F (IntAct) [PMID 33179750]; IL31 (IntAct) [PMID 33179750]; KAT5 (BioGRID) [PMID 17996965].
NR1D2 interacts with KIF1B (IntAct) [PMID 32814053]; KRT40 (IntAct/BioGRID) [PMID 25416956]; KRTAP1-1 (IntAct/BioGRID) [PMID 32296183]; KRTAP1-3 (IntAct/BioGRID) [PMID 32296183]; KRTAP10-1 (BioGRID) [PMID 32296183]; KRTAP10-8 (IntAct/BioGRID) [PMID 32296183]; KRTAP10-9 (IntAct/BioGRID) [PMID 25416956]; KRTAP12-2 (IntAct/BioGRID) [PMID 32296183]; KRTAP12-3 (IntAct/BioGRID) [PMID 32296183]; KRTAP3-2 (IntAct/BioGRID) [PMID 32296183]; KRTAP3-3 (IntAct/BioGRID) [PMID 32296183]; KRTAP4-2 (IntAct/BioGRID) [PMID 25416956, 31515488, 32296183]; KRTAP5-6 (IntAct/BioGRID) [PMID 32296183]; KRTAP6-2 (IntAct/BioGRID) [PMID 32296183]; KRTAP9-2 (IntAct/BioGRID) [PMID 32296183]; KRTAP9-3 (IntAct/BioGRID) [PMID 32296183]; KRTAP9-8 (IntAct/BioGRID) [PMID 32296183]; LGALS8 (IntAct/BioGRID) [PMID 32296183]; MEOX2 (BioGRID) [PMID 32296183]; MID2 (IntAct/BioGRID) [PMID 25416956, 31515488]; MYLIP (IntAct/BioGRID) [PMID 32296183]; MYO15B (BioGRID) [PMID 32296183]; NBPF19 (BioGRID) [PMID 32296183]; NCOA5 (HPRD) [PMID 11113208]; NCOR1 (BioGRID/HPRD) [PMID 8948627, 9611234].
NR1D2 interacts with NOTCH2NLA (IntAct/BioGRID) [PMID 25416956, 31515488, 32296183]; NOTCH2NLC (IntAct) [PMID 32296183]; NR1D1 (BIND/IntAct/BioGRID/HPRD) [PMID 15604093, 28514442, 33961781]; NUP43 (BioGRID) [PMID 26912792]; PCSK5 (IntAct/BioGRID) [PMID 32296183]; PER2 (IntAct) [PMID 23555304]; PRMT6 (IntAct/BioGRID) [PMID 23455924]; PROP1 (IntAct/BioGRID) [PMID 32296183]; RB1 (BIND) [PMID 15837424]; RBPMS (IntAct/BioGRID) [PMID 25416956, 31515488]; REST (BioGRID) [PMID 27976729]; RGN (BIND/HPRD) [PMID 15604093]; RNF11 (IntAct) [PMID 32814053]; RORC (IntAct/BioGRID) [PMID 23555304]; SATB2 (IntAct/BioGRID) [PMID 28514442, 33961781]; SIN3B (BioGRID) [PMID 9611234]; SPRED1 (IntAct) [PMID 32814053]; TAF6 (BioGRID) [PMID 9611234]; TAF9 (BioGRID) [PMID 9611234]; TBC1D21 (IntAct/BioGRID) [PMID 32296183]; TENT5B (IntAct/BioGRID) [PMID 32296183]; TRIM25 (BioGRID) [PMID 29117863]; TRIM27 (IntAct/BioGRID) [PMID 25416956, 31515488, 32296183]; TRIM55 (BioGRID) [PMID 31391242]; TRIM63 (BioGRID) [PMID 31391242].
NR1D2 interacts with TRIP6 (IntAct/BioGRID) [PMID 32296183]; TSC1 (IntAct) [PMID 32814053]; TTC3 (IntAct) [PMID 35914814]; UBE2I (BIND/HPRD) [PMID 15604093]; UBQLN1 (IntAct) [PMID 32814053]; USP48 (IntAct/BioGRID) [PMID 28514442, 33903120, 33961781]; VIRMA (BioGRID) [PMID 29507755]; WFS1 (IntAct) [PMID 32814053]; ZNF587 (IntAct/BioGRID) [PMID 32296183]; ZNF703 (IntAct/BioGRID) [PMID 28514442, 33961781].